Gene set: develop
Species: Homo sapiens
Database: Harmonizome dataset GeneRIF Biological Term Annotations
Set type: biological term
Association: gene-biological term associations from literature-supported statements describing functions of genes
Measurement: association by literature curation

Genes (427):
ABCB1, ABCB11, ABCD2, ACE, ACE2, ACKR1, ACTA2, ADAM33, ADAMTS13, ADH1B, ADIPOQ, ADM, ADORA2A, AGER, AGT, AHRR, AIRE, AKT1, ALB, ALCAM, ALDH2, ALOX5AP, ALPP, AMACR, ANGPT1,
ANKK1, APC, APCS, APH1B, APOA1, APOB, APOE, APP, APRG1, AQP1, AR, ATP2A3, ATXN1, ATXN2, AURKA, AURKB, BCAR1, BCL11A, BCL2L1, BDKRB2, BEST1, BMP4, BMPR2, BRAF, BRCA1,
BRCA2, BSCL2, C1GALT1, C3, C9orf72, CACNA1A, CACYBP, CARD9, CASQ2, CAV1, CBL, CCM2, CCN2, CCND1, CCR5, CD14, CD209, CD24, CD40LG, CD44, CD46, CD70, CD80, CDH1, CDK11B,
CDKN1B, CEL, CFB, CFLAR, CFTR, CHEK1, CHEK2, CHIT1, CHMP1A, CHRNA3, CNR1, COL1A1, COL4A3, COL4A4, COL7A1, COMT, CR1, CR2, CRP, CSF2, CST3, CTLA4, CTSB, CTSD, CTSL,
CTSS, CXCL12, CXCL8, CXCR4, CYBB, CYP11B2, CYP1A1, CYP2C19, CYP2C8, CYP2C9, CYP2D6, DEL22Q11.2, DRD2, EDN1, EGF, EGFR, ELANE, ENG, EPO, ERBB2, ERCC1, ERG, F13B, F3, F8,
FAM168A, FAS, FASLG, FBXW8, FCAR, FCGR2B, FCN1, FGB, FGF2, FGFR1, FGFR4, FIS1, FLG, FLT1, FLT3, FMO1, FMR1, FOXG1, FOXP3, FRG1, FSHR, FTO, GAB3, GABRA2, GAD2,
GATA1, GCG, GJA1, GJB1, GJB2, GJB6, GNB1L, GNB3, GP6, GPC3, GRIN1, GRN, GSTM1, GSTP1, GSTT1, GUCY2D, GZMM, HECW1, HFE, HGS, HIF1A, HLA-B, HLA-C, HLA-DRB1, HLA-DRB3,
HLA-DRB4, HLA-G, HMGB1, HMOX1, HNF4A, HOXD13, HSD3B2, HSPA5, HTR1A, HTRA1, HTT, ICAM1, IFNG, IFNL3, IGF1, IGF1R, IGF2, IGF2BP3, IGHD, IKZF3, IL10, IL12B, IL16, IL17A, IL1A,
IL1B, IL1RN, IL24, IL4, IL6, INHBA, INS, IRAK4, IRF4, IRS1, ITGA3, ITGAV, ITGAX, ITGB3, ITPA, ITPR1, ITPR2, ITPR3, JAK2, KCNE1, KCNE3, KCNH2, KIF20A, KIR2DS2, KISS1,
KIT, KLF1, KRAS, LCT, LDLR, LGI1, LHCGR, LMNA, LPL, LRP2, LRRK2, LTBP1, MAFF, MAFG, MAGED4, MAOA, MAP2K4, MAPT, MASP2, MBL2, MC4R, MCOLN1, MDM2, MECP2, MEFV,
MET, MICA, MIR140, MIR200C, MIR211, MIR27A, MLH1, MMP1, MMP2, MMP9, MPL, MPO, MS4A1, MSH2, MSH6, MSRA, MTCP1, MTHFD1, MTHFR, MTM1, MTSS1, MTTP, MUC1, MUC5B, MYBBP1A,
MYBPC2, MYD88, MYH9, MYPN, NAMPT, NELL1, NFKB1, NGF, NGFR, NOD2, NOS3, NPM1, NPPA, NPR2, NQO1, NR3C1, NR4A1, NTS, NUP98, OLR1, OPRL1, OPRM1, PALB2, PANX1, PAPPA,
PAX4, PAX8, PCDH10, PDGFRA, PDPN, PDS5B, PDYN, PEBP1, PEMT, PGC, PGF, PGR, PGRMC1, PHOX2B, PIK3CA, PIK3CD, PINK1, PKP2, PLA2G3, PLAT, PLIN2, PLK1, PLP1, PNPLA3, POLH,
PPARA, PPARG, PRKN, PRNP, PRSS1, PSEN1, PSMB9, PTEN, PTGS2, PTN, PTPN11, PTPN6, PTPRJ, PTX3, PYY, RASSF1, RB1, RECQL4, RELA, REN, RET, RETN, RNASEH2B, RNLS, RUNX1,
S100A1, S100B, SALL4, SCN5A, SDHB, SDHD, SERPINE1, SERPINF1, SKP2, SLC11A1, SLC26A3, SLC40A1, SLCO1B1, SMARCB1, SNCA, SOD1, SPINK1, SRC, SST, STAT3, STAT4, STK17A, TARDBP, TBX21, TERC,
TERT, TFPI, TGFB1, TGFBR2, THBS1, TIMP2, TLR2, TLR3, TLR4, TMEM132D, TMPRSS2, TNF, TNFRSF10A, TNFRSF10B, TNFRSF11B, TNFRSF1A, TNFRSF8, TNFSF11, TNFSF13B, TOP2A, TOR1A, TP53, TP73, TPH2, TPM3,
TPMT, TPO, TRPV1, TSC1, TSC2, TSG101, TSPY1, TTR, TUSC2, TYR, UGT1A1, UNC93B1, USF1, VCAM1, VDR, VEGFA, VEGFC, VPS4A, VPS4B, VTN, WFDC2, WNK4, WNT7A, WWOX, XPNPEP3,
XRCC1, ZEB1
